Transcription factor: ZSCAN20 (zinc finger and SCAN domain containing 20)
Species: Homo sapiens
Database: ChEA3 tissue library, urinary
Content: genes co-expressed with the factor in samples of this tissue

Co-expressed genes (299):
TSLIG2, ZMYM1, ZZZ3, EXOC8, SYDE2, ZNF2, CEP170P1, TMPPE, BTBD8, GPR63, ZNF678, RP11-50D9.1, ZC3H11B, NBPF2P, UTP25, ABCA11P, ZDBF2, RP11-476C8.2, CCDC39, KBTBD8, RBM15, RP11-723O4.6, CENPL, B3GALNT2, ZYG11A,
CCSAP, ZNF619, ZFP69, RP11-451F14.1, MTATP8P2, KCNG3, LSM11, AFG2A, SPATA31H1, EEF1A1P9, TLCD4-RWDD3, TAF1A, TAF5L, FBXO28, CCNJP2, ZNF197, LHX4, RP11-384B12.3, PHB1P12, PHTF1, APOBEC4, TSNAX-DISC1, ASB14, FNBP1P1, ZNF35,
KLHL11, SPRTN, FTH1P24, SATB2, USP37, USP46, ZNF461, NSUN3, AC010980.2, POMK, AC136289.1, RPSAP16, CCDC181, RP11-234A1.1, GSTCD, HNRNPA1P61, GTF2IP12, RP11-641C17.3, ADCY10, RGPD8, MSH4, SHQ1, PHKA1P1, DHX57, POLR1B,
RP5-966M1.7, GTF3C3, RP11-767N6.2, ZBTB49, RP11-201O14.1, AL365181.1, C3orf49, AC073052.1, CEP97, PP2D1, RP11-329A14.1, ENPP7P10, LIN54, AC005042.2, DUTP7, RBM45, AC009948.7, SLC2A3P2, AGGF1P3, RPL6P2, RP11-608O8.2, CHML, ZRANB3, RBBP4P1, AC097721.1,
ATR, TTC21B, ZNF852, UBE2FP3, RBM44, KRT18P57, AC018463.4, RP11-214J9.1, WDCP, WDR47, LINC01347, VDAC1P13, CCDC18, NLRP11, URB2, SLX4, SETP14, KLHL27, THAP9, NAF1, AC009302.2, NPM1P33, RBBP5, RP11-568G11.4, HNRNPA1P59,
DPRXP1, CFAP276, UHMK1, LRIF1, ABL2, ASTE1, FAXC, HNRNPA1P68, WDR5B, KLHL18, SLC35G2, ZNF805, CCDC138, RPL18AP7, RP11-366M4.11, RMP64, BBS7, OXNAD1, SDE2, ZKSCAN5, EIF2S2P5, RP11-216N14.7, RP11-624D20.1, MRPS18AP1, RLIM,
RP11-551G24.2, EEF1A1P32, RP11-453E17.4, GPR75, ANAPC1P1, PTTG2, AURKAP1, RPL23AP7, ZNF724, RP11-330C7.3, CBX5P1, AKT3, SUGT1P2, RP11-690I21.1, ZNF543, MORN1, RP11-755J8.1, LCORL, CTB-179I1.3, HSP90AB2P, KLHL2P1, KLHL8, RP11-553D4.2, TSPYL6, GNPDA2,
FCF1P8, RGPD4, ZBTB11, FAM86JP, MYSM1, GUF1, RLF, ZMYM6, EEF1A1P25, TSACC, CTD-2583A14.10, EEF1B2P7, MRPS30, PDC, AC007279.2, RPL17P17, RP11-271C24.3, TRMT44, RPL23AP17, AC073069.2, SNIP1, GAPDHP39, MYNN, RBM12B, SNX5P1,
NAP1L4P1, HNRNPA1P35, RP11-561O4.1, TMED11P, ANKRD18B, ZNF90P1, GPATCH11, ORC2, GALNT13, PFN4, TASOR2, FASTKD1, RPL7AP15, ZFP30, LRRC39, HSPA8P19, RP11-475E11.2, RP11-390G14.1, CLCC1, HSPE1P27, RPL7P17, DUTP1, HNRNPA3P10, RP11-536L3.4, HSPE1P25,
RP11-529H22.1, MARS2, ELOA, NDUFAF4P4, C2orf69, HSPE1P13, RP11-815J4.6, RP11-225N10.3, AC019070.1, EFCAB7, NDUFB4P1, CDKL4, RPSAP21, RP11-311B14.1, FBXO45, MAB21L2, SPDYA, ZNF614, ULK4, RP1-224A6.8, TXNP6, RP11-177C12.1, RP11-486G15.1, SLC30A10, PABPC1P1,
FREM3, AC021106.1, RPL23AP30, LRRIQ3, GDI2P2, TYW3, NPHP3-ACAD11, C3orf38, RP11-182I10.2, ZCWPW2, TM4SF20, AC016909.2, ACVR1C, FCF1P7, AC069063.2, RP11-100N21.1, RP11-392O18.2, RP11-382D8.3, SCFD2, AC159540.14, RP11-537E18.1, ZGRF1, RP11-775J23.2, HMGB3P9, DENND6A,
LAMTOR5P1, AC006994.1, RP11-384A12.1, TASOR, MTCO1P46, NPM1P29, TTF2, NPM1P39, CATSPERE, AC023271.1, TPM4P1, ZNF101P2, TBC1D31, AC104058.1, BEND3, RP1-39G22.4, LRRC34, HNRNPA3P12, SASS6, BRI3BP, RP11-315D13.1, RAD51AP1P1, RP4-635A23.4, AC108868.3
